Organism: Homo sapiens
Source: miEAA, miRPathDB GO Molecular function mature

microRNAs (1):
- hsa-miR-125b-5p

microRNA set: cobalamin-transporting ATPase activity
